Organism: Homo sapiens
Source: miEAA, NPInter mature

microRNAs (1):
- hsa-miR-106a-3p

microRNA set: RP1-187B23.1
